Organism: Mus musculus
Source: MSigDB 2026.2.Mm, Mammalian Phenotype Ontology

Members (7):
Chd8, Ugcg, Vps41, Htt, Dhx9, Zic2, Hnf4a

Gene list: MP_INCREASED_ECTODERM_APOPTOSIS
increase in the number of ectoderm cells undergoing programmed cell death during development
Exact source: MP:0003895
